Endocrine System Diseases
Homo sapiens, DisGeNET, all sources

UMLS: C0014130
Class: Disease or Syndrome

Score 0.3 or more (3):
GNAS, CPE, MTOR

Score 0.1 to 0.3 (1):
- B4GALT1 (beta-1,4-galactosyltransferase 1)

Score below 0.1, mostly text-mined (70):
RET, AIRE, MEN1, PTH, CTLA4, GH1, FOXP3, CASR, HLA-DRB1, LEP, LEPR, PCSK1, SOX2, TNF, CD274, RBM45, ADM, ABCD1, KLK3, AR, AVP, BRCA2, CALCA, CDH5, CYP17A1,
DMD, FANCA, GAD1, GCG, GLP1R, PDIA3, MNX1, HLA-DQB1, IGF1, IL2RA, IL6, IL15, KIT, MT1A, NTRK1, PDCD1, PGC, POMC, PPY, PROP1, REN, BRD2, SHBG, SST, STAT4,
TAP2, TFPI, TNXB, VDR, VEGFA, BEST1, ZNF236, PAX8, FGF23, ADIPOQ, CLOCK, SH2B2, WDHD1, RBM28, EHMT1, SUMO4, MIR130B, MIR221, ZGLP1, AFA1
